MP_ABNORMAL_RATHKE_S_POUCH_DEVELOPMENT
Mus musculus, MSigDB 2026.2.Mm, Mammalian Phenotype Ontology

any anomaly in the formation of the pouch of ectoderm which grows out from the upper surface of the embryonic stomodeum and gives rise to the anterior and intermediate lobes of the pituitary gland

Exact source: MP:0013351

Members (10):
- Pitx2 (paired-like homeodomain transcription factor 2)
- Nog (noggin)
- Sox3 (SRY (sex determining region Y)-box 3)
- Lhx3 (LIM homeobox protein 3)
- Lhx4 (LIM homeobox protein 4)
- Hesx1 (homeobox gene expressed in ES cells)
- Nkx2-1 (NK2 homeobox 1)
- Fgfr2 (fibroblast growth factor receptor 2)
- Tcof1 (treacle ribosome biogenesis factor 1)
- Isl1 (ISL1 transcription factor, LIM/homeodomain)
